Organism: Rattus norvegicus
Source: NCI-Nature Pathway Interaction Database, Enrichment Map gene sets
Note: members projected from human orthologs

Genes (51):
Akt1 Angptl3 Bcar1 Casp8 Cbl Cdkn1b Col11a1 Col11a2 Col1a1 Col1a2 Col2a1 Col3a1 Col4a1 Col4a3 Col4a5 Col5a1 Col5a2 Col6a2 Csf1 Csf1r F11r Fgf2 Fn1 Hsp90aa1 Igf1
Igf1r Ilk Irs1 Itgav Mapk1 Mapk3 Mfge8 Pi4ka Pi4kb Pik3c2a Pik3r1 Ptk2 Ptk2b Ptpn11 Pxn Rac1 Rhoa Sdc1 Spp1 Src Tgfbr2 Tln1 Vav3 Vcl Vegfa
Vtn

Pathway: Integrins in angiogenesis
